dorsoventral diencephalic tract
Danio rerio, Alliance of Genome Resources curated wild-type expression

A tract originating in the epiphysis and fasciculating with the tract of the postoptic commissure dorsal to the ventral flexure.

Identifier: ZFA:0001322
Synonyms: DVDT
Parent terms: is a diencephalic white matter
Aspect: zebrafish anatomy

Genes expressed here (3):
- celsr3 (cadherin, EGF LAG seven-pass G-type receptor 3): (Pharyngula:Prim-15, RNA in situ) PMID:35213071
- ncam2b (neural cell adhesion molecule 2b): (Hatching:Pec-fin, immunohistochemistry) PMID:25490391
- tanc2a (tetratricopeptide repeat, ankyrin repeat and coiled-coil containing 2a): (Pharyngula:Prim-15, RNA in situ) PMID:36534563
